Irf2bp2
Mus musculus, miEAA, TransmiR Transcription factors precursor

microRNAs (10):
mmu-mir-21a, mmu-mir-22, mmu-mir-3473e, mmu-mir-5618, mmu-mir-5623, mmu-mir-6236, mmu-mir-6913, mmu-mir-6928, mmu-mir-6999, mmu-mir-7650
